# epoxide metabolic process

Organism: Bos taurus
Source: Gene Ontology annotations
Aspect: biological process
Evidence codes: IEA electronic annotation

The chemical reactions and pathways involving epoxides, compounds in which an oxygen atom is directly attached to two adjacent or non-adjacent carbon atoms of a carbon chain or ring system; thus cyclic ethers.

Genes annotated directly (3):
- EPHX1 (epoxide hydrolase 1): involved in, IEA
- EPHX2 (epoxide hydrolase 2): involved in, IEA
- EPHX3 (epoxide hydrolase 3): involved in, IEA

Further genes annotated to more specific terms (1):
- ALOX5 (arachidonate 5-lipoxygenase)

Identifier: GO:0097176
Synonyms: epoxide metabolism
Parent terms: is a metabolic process
Child terms with annotated genes: leukotriene A4 metabolic process (1)
